Gene set: EEF2K
Species: Homo sapiens
Database: Harmonizome dataset KEA Substrates of Kinases
Description: eukaryotic elongation factor 2 kinase. This gene encodes a highly conserved protein kinase in the calmodulin-mediated signaling pathway that links activation of cell surface receptors to cell division. This kinase is involved in the regulation of protein synthesis. It phosphorylates eukaryotic elongation factor 2 (EEF2) and thus inhibits the EEF2 function. The activity of this kinase is increased in many cancers and may be a valid target for anti-cancer treatment. [provided by RefSeq, Jul 2008] (NCBI Entrez Gene Database, 29904)
Link: http://www.ncbi.nlm.nih.gov/gene/29904
Set type: kinase
Association: substrate-kinase associations from low-throughput or high-throughput phosphoproteomics data
Measurement: association by data aggregation

Genes (15):
RPS6KB2, MAPK8, CALM3, MAPKAPK2, MAPK11, EEF2K, MAPK12, PRKAA1, MAPK9, MAPK13, MAPKAPK5, MAPKAPK3, MAPK14, EEF2, PRKAA2
